Organism: Homo sapiens
Source: Enrichr library Enrichr Submissions TF-Gene Coocurrence
Set type: genes that most often occur with a transcription factor in gene lists submitted by users
Resource: http://amp.pharm.mssm.edu/Enrichr

Genes (299):
ABCE1, ADD3, AHI1, ALMS1, ANKRD12, ANLN, ARHGAP12, ARID5B, ASF1A, ASNS, ASPM, ATAD2, ATAD5, ATF3, ATIC, ATM, ATR, ATRX, AURKA, AURKB, BAG2, BARD1, BAZ1A, BAZ2B, BCL2,
BCLAF1, BHLHE40, BLM, BRCA1, BRCA2, BRIP1, BUB1, BUB1B, CASP8AP2, CCDC14, CCDC88A, CCNA2, CCNB1, CCNE2, CCNT2, CD44, CD55, CDC6, CDC7, CDCA7, CDK1, CDK6, CELSR1, CENPC, CENPE,
CENPF, CEP57, CHD1, CHD9, CHEK1, CHEK2, CISD2, CKAP2, CKS2, COLEC11, CPAP, CREB1, CSE1L, CSPP1, CTDSP2, CUL3, DARS1, DBF4, DDR2, DDX10, DEK, DLGAP5, DMTF1, DMXL1, DNA2,
DNPEP, DST, DTL, DUT, DZIP3, ECT2, EGR1, EPRS1, ERBIN, ETAA1, EXO1, EZH2, FAM135A, FANCA, FANCD2, FANCI, FANCL, FBXO5, FIGNL1, FLNB, FN1, FNDC3A, G2E3, GBE1, GLS,
GMNN, GNL3, GPI, GTPBP4, HAT1, HAUS6, HECA, HELLS, HIBCH, HLTF, HMGB1, HMGB2, HMMR, HNRNPA2B1, HNRNPU, HOOK1, HOOK2, HOOK3, HSP90AA1, HSPD1, HSPH1, IDH1, ITGA6, ITM2C, IVNS1ABP,
JMJD1C, KIF11, KIF14, KIF15, KIF18A, KIF20B, KLHL24, KNL1, KNTC1, LBR, LIFR, LRIG1, LRRFIP1, MAD2L1, MASTL, MATR3, MBNL1, MCM10, MCM2, MCM3, MCM4, MCM6, MCM7, MDM2, MELK,
METTL8, MGA, MIS18BP1, MKI67, MRE11, MRPS12, MRTFA, MSH2, MSH6, MTF2, MTHFD2, MYBL1, MYC, N4BP2, NAB1, NAP1L1, NASP, NBN, NCAPG, NCOA2, NCOA3, NDC80, NEK1, NEK7, NOP58,
NPM1, NR3C1, NUF2, NUSAP1, ORC2, ORC5, ORMDL1, OSGEPL1, PAICS, PARP1, PASK, PBK, PCDHB16, PCM1, PCMTD1, PCMTD2, PCNA, PDPK1, PEX1, PGAP1, PHF3, PHIP, PIGU, PIK3R1, PITRM1,
PKN1, PLK4, PNN, PNPT1, POLA1, POLE2, POLI, POLR1B, POLR1G, PPIP5K2, PRC1, PRIM1, PRIM2, PRKCSH, PRKDC, PRNP, PRPF40A, PSIP1, PSMC6, PTEN, PTPN4, PXDN, R3HDM1, RAD50, RAD51,
RAD54B, RANBP2, RBBP8, RBL1, RBM39, REV1, REV3L, RFC3, RFC4, RIF1, RPS6KA5, RPS6KB1, RRM2, RRP15, SACS, SENP6, SERPINB8, SERPINE2, SF3B1, SGK1, SGK3, SGO2, SHPRH, SKP2, SLC39A10,
SLC4A7, SMC2, SMC3, SMC4, SMC6, SMCHD1, SP3, SPDL1, STAT1, STAU2, STK17B, SUZ12, SYNE2, TBC1D31, TCF12, TCF4, TERF1, TFAM, TFRC, TIA1, TMPO, TOP2A, TOP2B, TOPBP1, TPR,
TRAF3, TRIM24, TRIM33, TTK, UBE2T, UGP2, USP1, USP34, VPS13A, VPS13B, VRK1, VSIG2, WDHD1, WDR75, WRN, XPO1, XRCC5, ZBTB44, ZEB1, ZMYM2, ZNF148, ZNF292, ZNF638, ZWILCH

Gene set: PMS1
